kawasaki disease
Homo sapiens, Harmonizome dataset DISEASES Curated Gene-Disease Association Evidence Scores

A lymphadenitis characterized by swelling of cervical lymph nodes in infants and young children and inflammation of medium-sized blood vessels located_in body, has_symptom fever, has_symptom congestion of ocular conjunctivae, has_symptom reddening of lips, has_symptom reddening of oral cavity, has_symptom protuberance of tongue papillae and has_symptom edema of extremities. (Human Disease Ontology, DOID_13378)

Set type: disease
Association: gene-disease associations by integrating evidence from manual literature curation
Measurement: association by literature curation

Genes (1):
ITPKC
